SRP-dependent cotranslational protein targeting to membrane, signal sequence recognition
Candida tropicalis MYA-3404, Gene Ontology annotations

The process in which SRP binds to the signal peptide in a nascent protein, causing protein elongation to pause, during cotranslational membrane targeting.

Identifier: GO:0006617
Synonyms: signal sequence recognition during SRP-dependent cotranslational protein targeting to membrane; SRP-dependent cotranslational membrane targeting, signal sequence recognition; SRP-dependent cotranslational protein-membrane targeting, signal sequence recognition
Parent terms: is a protein-containing complex assembly; part of SRP-dependent cotranslational protein targeting to membrane
Aspect: biological process
Evidence codes: IEA electronic annotation

Genes annotated directly (1):
- SEC65 (RNA-binding signal recognition particle subunit): acts upstream of or within, IEA
